Organism: Rattus norvegicus
Source: Rat Genome Database disease ontology annotations
Evidence codes: ISO sequence orthology

Genes annotated directly (4):
- Inpp4a (inositol polyphosphate-4-phosphatase type I A): ISO from ClinVar PMID:15849264
- Terc (telomerase RNA component): ISO from OMIM; ISO from ClinVar PMID:10721988
- Tert (telomerase reverse transcriptase): ISO from ClinVar PMID:15814878
- Tinf2 (TERF1 interacting nuclear factor 2): ISO from ClinVar PMID:18252230

Disease: autosomal dominant dyskeratosis congenita 1
A dyskeratosis congenita that has material basis in an autosomal dominant mutation of the TERC gene on chromosome 3q26.2.
Identifier: DOID:0070014
Synonyms: DKCA1; Dyskeratosis Congenita, Scoggins Type
Parent terms: is a Autosomal Dominant Dyskeratosis Congenita
